Diamond-Blackfan anemia 9
Xenopus laevis, Alliance of Genome Resources disease annotations

A Diamond-Blackfan anemia that has material basis in heterozygous mutation in the RPS10 gene on chromosome 6p21.31.

Identifier: DOID:0111884
Synonyms: DBA9; RPS10-related Diamond-Blackfan anemia
Parent terms: is a autosomal dominant disease; is a Diamond-Blackfan anemia
Evidence codes: IEA electronic annotation

Associated genes (2):
- rps10.L (ribosomal protein S10 L homeolog): implicated via orthology, IEA based on RPS10 (Hsa)
- rps10.S (ribosomal protein S10 S homeolog): implicated via orthology, IEA based on RPS10 (Hsa)
